Organism: Homo sapiens
Source: GenCC gene-disease validity submissions

Genes (1):
- MED17 (mediator complex subunit 17): strong (autosomal recessive, Labcorp Genetics (formerly Invitae)) PMID:20950787 PMID:26004231; supportive (autosomal recessive, Orphanet) PMID:20950787; strong (autosomal recessive, G2P) PMID:20950787; strong (autosomal recessive, PanelApp Australia) PMID:30345598; 1 more

Disease: infantile cerebral and cerebellar atrophy with postnatal progressive microcephaly
Identifier: MONDO:0013351
